CT45A3 (Homo sapiens): relations recorded in curated interaction databases

CT45A3 interacts with BRCA1 (IntAct) [PMID 29656893]; COPS7A (IntAct) [PMID 26496610]; CSNK2A1 (BioGRID) [PMID 36736316]; CSNK2A2 (BioGRID) [PMID 36736316]; CSNK2A3 (BioGRID) [PMID 36736316]; DVL3 (IntAct/BioGRID) [PMID 32296183]; MYC (BioGRID) [PMID 36424410]; PPP4R2 (IntAct) [PMID 26496610]; SDCBP (IntAct/BioGRID) [PMID 25416956, 32296183]; SDCBP2 (IntAct/BioGRID) [PMID 21516116, 25416956, 31515488, 32296183]; TP53BP1 (IntAct) [PMID 29656893]; WWP2 (BioGRID) [PMID 31048545].